ZNF273 (zinc finger protein 273)
Homo sapiens, ChEA3 tissue library, skin

Content: genes co-expressed with the factor in samples of this tissue

Co-expressed genes (300):
PCMTD1, ID4, CLDN8, CH507-9B2.9, TRA2A, BTC, SH3BP2, SIAH1, PDCD4, GATM, TFAP2C, AADACL2, BCL11B, AC025335.1, HIPK1, OTUD1, PPP4R3A, CD1A, RAB14, ZC2HC1A, GIPC2, NPY1R, PANK1, CD9, FBXW7,
AXIN2, ANKRD46, RP11-569G9.7, NAP1L2, PHYHIPL, MAF, CCDC152, YTHDC1, CA13, P2RY1, MAP4K5, RP11-35D5.4, LRRC1, ZBTB18, KMT2E, SPAG16, PPP1R2, MKRN1, CD1E, NPTN, NAB1, RAB6A, USP6, GLCCI1, OTUD7A,
CLEC2A, CTD-2287O16.1, ZFAND6, ARHGEF35, RNF149, TMPRSS11GP, XK, RAB1A, CLCN3, CLPX, NEBL, CLINT1, CDC37L1, YTHDF2, MAT2B, TSPAN13, KIF21A, GLTP, SRSF2, ENDOU, MBTD1, TNFRSF13C, CPEB2, HAL, CNTNAP3B,
TRIT1, GCH1, C11orf71, H3-3A, PREPL, FAM153B, POLR2M, MYB, MYLK4, ACADL, ARGLU1, VPS36, RALA, MEAF6, FAM153A, SLC22A5, SRRM1, KDM2B, FAM135A, IQANK1, MRFAP1L1, SLC15A1, ZNF677, RAB3D, CNTD1,
SLC22A3, TNFRSF19, LSM14A, TPRG1, KRT77, ZBTB43, KLRF2, CPEB3, GLB1L3, N4BP2L1, NDUFA5, LDLRAD3, PPM1B, GJA1, L3MBTL4, PLEKHF2, LRIG2, GABARAPL2, TUSC1, MPP7, RPL23, PLEKHA1, OARD1, GAN, PSMD5,
H3-3B, KLF5, DLG2, TET3, NMNAT3, SLC28A3, SMIM14, PPP6C, UVSSA, SLC19A2, LRIT2, MTHFD2L, BCL11A, HECA, PPP1R14C, SS18L1, YPEL2, BPIFC, FOXQ1, TMEM168, WIF1, TANC1, RIOX2, MMD, RMND5A,
CHPT1, CDX4, ZNF548, CLDN16, SRGAP2C, AFTPH, RABL2A, P2RY14, BMP7, RERGL, CTNNBIP1, UBE4B, RAB40B, CCL15-CCL14, GRIP1, RALYL, PCDHB4, TTC32, ETV3, TUFT1, SMNDC1, NHLH2, IL33, RCOR3, ALG13,
CDC42SE2, ZRANB2, FBXO3, GRHL2, ANKRD62P1, PRRC1, STK24, EIF4E, DLG5, PROM2, CTD-2290C23.1, CUL4A, EGLN1, ZFP14, GTF2IP1, GAL3ST4, MAFB, ANGPTL5, PEX11B, YTHDF1, UBE2E2, HYCC2, ELMOD1, ARHGAP12, MANSC1,
RTN1, HNRNPH1, PLA2G4D, SHTN1, YTHDC2, MAP3K1, REST, MTMR11, OR7E28P, REEP1, RUNDC3B, MTATP6P26, AFF1, GCA, CLDND1, SNIP1, BRWD3, KLRA1P, USP32P1, COIL, ZNF711, RETREG1, C5orf46, CCL14, LRATD1,
NDFIP2, C1orf210, FAM76B, KLF8, IKZF5, EPPK1, AL928654.7, C2orf69, SULT1E1, TRAPPC6B, SLC49A4, MTND5P26, VBP1, GABPB2, ZNF418, TFAP2A, LRRC75A, STXBP3, MOB1B, TMEM9B, NIPAL1, RWDD4, INSYN2A, NACA4P, CLIP4,
PAQR3, FGFR2, MBNL2, TAPT1, UNC5CL, MYO6, TIFA, LEPR, AC005251.3, SPRY1, RAB11A, FAM204A, PCF11, ANO1, BTBD16, ETFBKMT, KLF11, PTGDR, RP11-504P24.3, SH3D19, ZNF550, NMU, TMEM65, FAM13C, DAPL1,
FAM221A, PPP3CB, BCL6, EEF1AKMT2, GSTA4, RORA, ITM2B, SMIM13, RAB2B, GRAMD1C, RP11-203I16.7, AC005351.1, GALNT1, ZNF224, KIF13A, NEIL2, GNAI1, MPZL3, DYNC1LI2, PCMTD2, ZNF431, ADTRP, LCE5A, HEY2, PHF10
